protein localization to Golgi apparatus
Danio rerio, Gene Ontology annotations

A process in which a protein is transported to, or maintained in, a location within the Golgi apparatus.

Identifier: GO:0034067
Synonyms: protein localisation in Golgi apparatus; protein localization in Golgi apparatus
Parent terms: is a protein localization to organelle
Child terms with annotated genes: protein retention in Golgi apparatus (1); protein localization to Golgi membrane (2)
Aspect: biological process
Evidence codes: IBA biological aspect of ancestor

Genes annotated directly (3):
- optn (optineurin): involved in, IBA
- arfrp1 (ARF related protein 1): involved in, IBA
- sys1 (SYS1 golgi trafficking protein): involved in, IBA

Further genes annotated to more specific terms (3):
- sorl1 (sortilin-related receptor, L(DLR class) A repeats containing)
- rab41 (RAB41, member RAS oncogene family)
- arl5a (ARF like GTPase 5A)
